# miR-330-3p.2

Organism: Homo sapiens
Source: TargetScan Human 7.2
Method: predicted from conserved seed matches in 3' UTRs; 8mer sites are usually the strongest, then 7mer-m8 and 7mer-A1

Predicted targets whose best site is 7mer-a1 (186):
ABI2, AC012215.1, ACTC1, AEBP2, AMN, ANKEF1, ANLN, AP3B1, AP3M1, APC, APOOL, APP, ARHGAP20, ARMC8, ASXL2, ATXN7L3, ATXN7L3B, BACE1, BAMBI, BAZ2B, BCL2, BDNF, BMPR2, C6orf132, CACUL1,
CAMK4, CAND1, CCND2, CCNT2, CD180, CDC6, CDH11, CDON, CDR2L, CEP41, CFL2, CHMP3, CHST1, CLPX, CNNM2, COBLL1, COG3, CREBZF, CSE1L, CSNK1G2, CTTNBP2NL, DCUN1D1, DNAJC5, DPY19L1, DSE,
DSEL, DUSP7, DYNLL2, DYRK2, EEFSEC, EIF2B2, ENSG00000258465, ENTPD1, ETFBKMT, ETNK1, FAM114A1, FAM53C, FAT3, FBXL20, FBXL3, FKBP14, FKBP7, FYRD1, GABPB2, GABRB3, GPCPD1, GPR180, GRAP2, GRM4, GRSF1,
HAS2, HDAC2, HDAC7, HECW2, IGF2R, IL6ST, KCTD9, KLHL11, LACTB2-AS1, LIG3, LIMS1, LLPH, LONRF3, LPIN1, LRIG2, LRRC40, LRRC59, LYSET, LYSMD3, MAPK1IP1L, MATR3, MED7, METAP1, MFAP3L, MGAT2,
MYO1C, NDUFB9, NEBL, NECTIN3, NIPA2, NUAK1, NUDT5, OAZ1, OCIAD2, OGT, OIP5, OPCML, OSER1, PABPC1, PAX7, PCDH17, PCLAF, PCNX1, PDP1, PGM2L1, PHF3, PLA2G12A, PLXNC1, PPAT, PPL,
PPM1A, PPP1R2, PRRX1, PSD3, PSPC1, PWWP2A, QTMAN, RAB39B, RANBP2, RASEF, RNF103-CHMP3, ROCK1, RSPH10B, RYBP, RYK, SERPINC1, SESTD1, SETD3, SH3BGRL, SLC23A2, SLC35F1, SLC38A1, SLC44A1, SLC5A3, SMARCAD1,
SNX1, SOX1, SPATS2L, SPRED1, SPTSSA, SREK1, SSBP2, STK24, STRN3, SUSD6, TBC1D15, TBC1D20, TCEAL3, TGFA, TGFBR1, TM9SF3, TMEM43, TTL, TXLNG, UBE2F, UBE2V2, UBE2W, UBN1, UBXN7, ULK2,
UNC5D, USP15, VPS53, WDTC1, WNK3, ZBED4, ZBTB5, ZFAND5, ZNF281, ZNF507, ZNF704

Predicted targets whose best site is 7mer-m8 (516):
ZDHHC23, FRK, RNF180, BIRC6, MTX3, SPRY1, DNPH1, YOD1, GJA9, MTMR12, BRI3BP, ACTR3, SETD9, OSBP, WIPF2, RAB6B, ANKHD1, HTRA1, MDH2, MAPRE2, RP11-17M16.1, TET3, AIPL1, UBQLN2, ZNRF2,
S1PR1, PGAP1, RAP1A, CYFIP2, GPR137C, LOXL4, IGSF3, SRPX2, CREB5, SIX1, KIF26B, SZRD1, GRM5, ERP44, LSM8, SSR2, FKBP5, MAP7D2, ADAM12, DTWD1, RTN3, ST13, MOSPD2, DAW1, TRIB2,
ERLIN1, ID4, TBX5, AFG2A, NFATC3, CAPZB, LGI2, FNDC3A, TMEM121B, RAD54L2, NLGN2, FYN, FAM177A1, TMEM65, GAB1, GJC1, RNF141, DDHD1, GFPT2, SHISA2, RAB6A, NCOA4, PHC2, RIMOC1, ZDHHC24,
SMAD7, DNMT3A, PRKAA2, NRIP1, NUFIP2, MFAP1, PRDM16, TFEB, ZBTB10, TPM3, RTCA, TNKS2, BCL2L13, BLTP3B, PAX5, USP37, TTYH3, PRKAB2, CPEB2, CPEB3, FHL1, SOS2, DCDC2, CSNK1A1, SNIP1,
UBE2G1, CYFIP1, DRP2, MBOAT2, SMAD9, CBX6, HACD1, SPCS3, CDK13, NDFIP1, MCM5, ADIPOR1, EPHB2, ZSWIM6, TUB, ADAMTS15, EPB41L1, KHSRP, GOLPH3L, FLT1, LGALSL, RARB, EOMES, PKP1, NKRF,
ELK4, HMGN3, PTCHD1, FAM168B, HEXIM1, SLC4A5, GNAO1, C6orf89, CLTC, ONECUT2, KCNC2, CDC42BPA, COPS3, EDNRB, SMIM13, TNFSF15, LEPROTL1, FBXL4, RNF38, UBE2K, ATP6AP1, VPS37C, PITPNA, NLK, PFKM,
JAKMIP2, AGMAT, PHACTR4, MAP1B, CELF1, GPRASP2, EPB41L4A, PUM2, PGRMC1, CYCS, ERBB3, GLUD2, NUP35, DMRTA2, INIP, TMED7, THBS1, TMX4, NOTCH2, FOXN2, TIPRL, ACTRT3, CEBPG, GJA3, PDXK,
GPRC5B, MAZ, CCNA2, FBXO34, SYT2, RCOR1, ONECUT1, PRELID2, NEDD9, GALNT5, LINC03122, FBN1, CDIP1, PDE3A, TSPYL1, NFE2L1, KCNV1, ADO, ZIC2, MAPRE3, FRMPD2, MYCBP, RAB3C, PCDH7, KPNA1,
DPYSL5, OGFRL1, N4BP2, CACNA1C, TCEANC2, GPM6B, MAPK14, MRPL45, ELFN2, ZC3H12B, VASH1, DLC1, KIAA1671, SPINDOC, PPP2R5C, PPIC, PRR3, EFNA4-EFNA3, VANGL1, NSD1, RIPOR2, NPAS3, ETS1, CPSF7, STOM,
MXD1, DUSP19, BLCAP, TNPO1, AZIN1, LZIC, ETV5, CBFA2T2, LANCL3, BRS3, GPR37, NKAIN1, IGLON5, ADAM19, BRINP2, CCDC88C, C5orf15, NCAPG, GRAMD1B, ENAH, SPEM1, UBTD2, TRA2B, PPP1R1B, PDAP1,
HNRNPD, TNKS, CCDC144A, PURA, MBLAC2, UBFD1, HHIP, SLX4IP, ESCO1, OSBP2, PGM3, ANKRD28, UTP14C, CNTN3, VGLL3, CDC37L1, C1orf52, NDN, HNRNPU, EIF2S2, CAMK2A, SYT14, CTNND2, TMEM68, TTC9,
SPPL3, RAB3GAP2, RHOQ, SLC7A2, KMT2A, GAN, TNFAIP8, MTDH, LIFR, DCP2, CLK2, ATXN1L, NRXN1, RAI2, NKAPD1, EDEM3, SCN4B, SMC6, TLK2, PRR14L, ZNF366, SENP1, TBX15, RND3, KLHL24,
SHROOM4, CYB5R4, BMI1, RCAN2, FBXO40, CDK6, LHX4, CEP43, LPP, TSR2, CRISPLD1, IGSF10, ANKRD13A, DMXL1, LMLN, FAM107B, MIDEAS, BNC2, MSI2, TMCO1, USP8, DNAJB9, PDE1B, ZNF148, SOX11,
ATXN3, SIPA1L1, LCOR, RNF217, TRIM24, GATAD2B, DHX40, PPIP5K2, ACBD5, G6PC1, RDX, DDX53, BRWD3, POLG, IER5, ARMCX6, CISD3, CTBP2, TIAL1, CRISPLD2, ST3GAL6, RBMS3, TBC1D30, AMOT, UNKL,
GCA, TMEM178B, UBR1, UBE2H, MPZ, CNIH1, BAG1, TPD52, TMBIM6, G3BP1, ERC1, SHANK2, SLC60A1, HYPK, YWHAG, ZNF518B, SMAD2, ABHD4, DCX, CSTF1, LEMD3, SIK2, MYLK3, SLC30A4, TNFSF4,
AGPS, TARDBP, TMSB15B, USP36, PLCB1, DMWD, RAB4A, SCN1A, MFAP2, ATP2B1, UHMK1, CEP97, KLHL7, DOLPP1, TCERG1, RCAN1, SRSF5, ABHD18, KLHL42, PPM1E, GNG2, MIGA2, TRIM63, ATXN7, LCLAT1,
GNB4, STX16, NCS1, PIM2, NXF1, OSTC, SOX6, BRINP3, REV3L, PRICKLE1, HCN1, ADCYAP1R1, MED17, STRN, CACNG4, SYNCRIP, MRFAP1, XKR4, PHLPP2, PDLIM5, PRPF38B, RIMKLA, ZNF800, NFIB, DPH3,
KCNH7, DENND2B, SHC2, AFDN, SH3KBP1, TLE3, FAM76B, MAU2, PAPPA, LHX6, DNAJC3, WDR37, LDLRAD4, SLITRK3, SEPTIN11, SEPHS1, PLEKHA3, XBP1, FZD3, HTR7, IL18BP, SWSAP1, COPS2, ZDHHC21, SAMD5,
CUL3, SELE, HNRNPR, LIF, CNOT7, DOCK4, NRP2, COMMD3-BMI1, PIK3R1, L3MBTL4, KCNRG, PDE7A, N4BP2L1, GPR27, ATP2B4, SLIT2, ZNF618, PDCD4, VCL, NFIA, JAG2, DIAPH1, EFR3A, SRPRB, PIK3R3,
PEX13, ARHGEF5, TEAD1, HIF1AN, CHRNE, CMAS, FOSL2, TTBK2, MTMR3, SAMD4A, SLC20A2, CREBRF, ZSWIM5, SMAD5, KIF3B, ZNF423, ABCE1, TECPR2, NUDT11, LMCD1, SRPK2, CLDN18, PTAR1, FOXO3, PLEKHA8,
GSKIP, ARFGEF2, KDM7A, PTPRD, SH3PXD2A, NEURL1B, BTBD9, TTC28, PLPP3, MED12L, RIMS1, KRAS, EYA3, ADAMTS2, SMIM12, COL21A1

Predicted targets whose best site is 8mer (241):
SETD7, KLF8, PCDHA4, ZBTB20, B3GNT9, CNTN1, HS2ST1, KCNS2, PCDHA2, SIAH2, TNRC6C, PIK3IP1, BLMH, PPP2R5D, CLCN5, DNAAF9, APPBP2, QKI, WNK1, TCF4, PTGER3, BMPR1A, XPO1, ACVR2B, B4GALT2,
AKAP11, CDH6, REST, DIMT1, CTSO, ATP7A, POLR1D, PCDHA7, RAB33B, FOXA2, SHOC2, DMD, PCDHA1, MPV17L, KMT2D, VCPIP1, WBP11, CAPZA1, DICER1, ATG2B, RLIM, SNX30, TMEM130, MLEC, PCDHA6,
NFAT5, ZNF436, VTA1, KLHL23, GPR63, RAB9B, UBE2Z, NTNG1, RCC2, SESN3, CELSR2, TCEAL4, PCDHA12, ABL2, PCDHA5, TDP2, SLC16A14, MOB1A, ENSG00000267618, ARL5B, RC3H1, TANC2, FAM117B, PDE11A, TMEM178A,
COX20, SLC39A9, NOL4L, BBX, KLF10, AP001267.2, TTLL7, CTNNBIP1, C2orf69, ARL14EP, USP34, AMER1, PTPN4, TFDP2, MMGT1, TMEM164, PTDSS2, SATB1, SNTN, ZCCHC14, EIF1AX, RPS3, ENPP4, AHSA2P, PCDHAC1,
ABCA12, OPN3, TIMM8B, PCDHA9, PPARGC1A, FEM1C, HAS3, ARHGEF6, RAPGEF2, MAPK1, RAB23, RFFL, POLR1C, CHSY3, FOXK1, GRIN2B, ARMCX5, NETO1, GPAM, ESRRG, PDE1C, PDPK1, TNFSF18, SOCS5, SPRYD4,
PLPPR4, HTR2A, PLAG1, CAPRIN1, AC016559.1, PLG, ENPP5, RUNX1T1, TRIM44, SCN7A, ZNF697, FYTTD1, RBMS1, APLNR, ESRP2, FRS2, TMEM248, CBLN2, ASXL3, RSF1, PCDHAC2, ZNF24, FUBP1, TENT2, PCDHA13,
MARCHF3, KCNK10, RSPO3, ZNF436-AS1, PRSS12, GNA13, SUGT1, DDX17, CREB1, CALML4, CBX1, NDUFC2, ATF1, HERPUD1, DCLK3, OTUD4, DYRK1A, EFHD2, MINPP1, EIF2S1, ZNF513, ZBTB41, CSMD3, PRRG3, HECW1,
EVX2, SUMF1, CCP110, TET1, PCDHA10, VKORC1L1, AP1AR, DLG5, RORA, TRAM1, ABCA13, PRRC2C, NKAIN2, PCDHA8, EXOG, GATM, PLPP6, AGO3, KDM5B, PPP1R15B, SLC17A8, KCNA4, MID2, COLEC10, IRF2BP2,
PLD1, TLCD3B, ARMC10, JAZF1, KCNN3, RFX7, TASP1, MACROH2A1, THSD4, SOX13, LAMP2, RBFOX2, YTHDF3, SLC30A6, SCRN3, ABLIM1, SPRY3, STYX, PHAF1, STAT3, SP2, PPIG, ANGPT2, LPGAT1, MED1,
TCEAL5, SRPRA, PCDHA11, PATL1, AL354861.3, FKBP1A, PCDHA3, FIGN, PAK3, ENSG00000260007, LRP6, PDGFA, TBL1X, DCUN1D5, GMFB, CD38
